Organism: Homo sapiens
Source: Enrichr library PFOCR Pathways 2023
Set type: genes read from a pathway figure of a published paper
Resource: https://pfocr.wikipathways.org/

Genes (9):
CDC42 ME2 NFATC1 NFATC2 RAC1 RAC2 RHOU SBDS TRAF6

Set: PMC4114643 F2
Study: PMC4114643
